protein phosphorylation (GO:0006468)
Caenorhabditis elegans, WormEnrichr library Coexpression Predicted GO Biological Process 2018

Set type: genes predicted for the term from their co-expression with genes already linked to it

Genes (200):
abt-1, abt-5, acdh-8, acl-13, alg-3, alg-4, anp-1, ant-1.3, ant-1.4, B0207.7, B0218.5, B0524.2, C02G6.2, C03C10.2, C05C12.1, C06A8.6, C08F8.6, C09D4.3, C10G11.8, C14A4.13, C14C10.1, C18H7.4, C25A8.5, C27A7.5, C27D6.11,
C27D8.1, C28A5.6, C28F5.4, C33F10.12, C34B2.3, C35E7.10, C49C8.1, C50F4.10, C55B7.10, C55C3.4, C56A3.8, C56G2.5, catp-4, cbs-2, cdc-25.4, clp-3, clp-6, cnnm-4, cnnm-5, cpb-1, cpb-2, cul-3, cyc-2.2, cyn-2, cysl-4,
D2024.1, D2045.5, dhhc-12, ect-2, elo-7, elo-8, F21F3.2, F22B3.8, F23C8.7, F23C8.8, F25F2.1, F26A1.3, F26A1.4, F26E4.5, F32B4.2, F33D11.7, F35C11.3, F36H12.9, F37A4.5, F38E1.3, F41G3.5, F53C3.1, F56F4.3, F57B9.8, F59A3.8,
F59A6.4, fer-1, fis-1, fog-3, frk-1, gcy-12, gcy-2, glna-3, glo-4, gskl-2, gsp-3, gsp-4, H05L14.1, hcp-2, hecw-1, his-70, K06H7.8, K07A3.3, K09B11.5, K09E4.1, K11C4.1, kin-14, kin-21, kin-24, kin-26,
kin-5, kmo-2, M05D6.1, M7.7, marc-1, marc-2, mctp-1, mib-1, mps-3, msp-38, msp-77, ncr-2, nkb-2, pad-1, pck-3, R05H5.4, R06F6.8, R10D12.10, R11E3.1, R13H9.6, rnh-1.1, rpn-6.2, scrm-5, scrm-6, scrm-7,
scrm-8, snf-10, snf-2, snf-5, snf-7, snf-9, spe-10, spe-12, spe-15, spe-17, spe-19, spe-21, spe-4, spe-41, spe-5, spe-55, spe-6, spe-8, sulp-6, T05A7.6, T05C12.1, T05F1.8, T06C10.3, T09B4.7, T11F8.4,
T15B12.2, T19D12.5, T21G5.1, T25B9.4, T25B9.5, tag-191, tag-314, tag-344, tank-1, tat-3, ttbk-2.1, ttbk-2.2, ttbk-8.1, ttbk-8.2, twk-37, uggt-2, W01B6.5, W02B12.12, W03A5.1, W03G9.5, W06F12.3, wht-4, wht-5, wht-6, wht-8,
Y106G6D.4, Y106G6E.1, Y116A8C.24, Y38H8A.4, Y39G8C.2, Y43C5B.2, Y47G6A.13, Y52D5A.2, Y65B4A.9, Y69E1A.3, Y69F12A.1, Y71F9AL.2, Y71G12B.27, Y92H12A.2, ZC581.2, ZC581.7, ZK1251.3, ZK354.2, ZK354.6, ZK507.1, ZK507.3, ZK622.1, ZK666.8, ZK945.8, ZK970.8
